Pathway: phosphatidylinositol 3-kinase-Akt signaling pathway
Species: Homo sapiens
Database: Rat Genome Database Pathway Ontology annotations
Description: The phosphatidylinositol 3-kinase-Akt signaling pathway, involving PI3K class I enzymes, particularly class IA, controls various processes such as cell growth, proliferation and survival. Class IA enzymes couple to receptor tyrosine kinases or their adaptors; class IB couple to G-protein-coupled receptors mainly via Galphai. Members of the Akt family of protein kinases are activated downstream of class I PI3Ks and collectively (Akt1, 2, and 3) phosphorylate more than 70 cytoplasmic and nuclear substrates. Deregulation of the pathway has been linked to various forms of cancer.
Identifier: PW:0000232
Parent terms: is a phosphatidylinositol 3-kinase class I signaling pathway; is a serine/threonine-specific kinase mediated signaling pathway
Child terms with annotated genes: altered phosphatidylinositol 3-kinase-Akt signaling pathway (5)
Evidence codes: EXP inferred from experiment; IEP expression pattern; IMP mutant phenotype; ISO sequence orthology; TAS traceable author statement

Genes annotated directly (28):
- AKT1 (AKT serine/threonine kinase 1): EXP from PID; IEP PMID:27188433; IMP PMID:12084817; 4 more
- AKT2 (AKT serine/threonine kinase 2): EXP from PID; TAS PMID:17641274
- AKT3 (AKT serine/threonine kinase 3): EXP from PID; TAS PMID:17641274
- CKB (creatine kinase B): ISO PMID:17272396
- ESR1 (estrogen receptor 1): ISO PMID:17272396
- HIF1A (hypoxia inducible factor 1 subunit alpha): ISO PMID:17272396
- INPP5D (inositol polyphosphate-5-phosphatase D): TAS PMID:17371235
- INPPL1 (inositol polyphosphate phosphatase like 1): TAS PMID:17371235
- INSR (insulin receptor): ISO PMID:25352008; ISO PMID:29896241
- PDPK1 (3-phosphoinositide dependent protein kinase 1): EXP from PID; TAS PMID:17641274
- PGR (progesterone receptor): ISO PMID:17272396
- PHLPP1 (PH domain and leucine rich repeat protein phosphatase 1): TAS PMID:24794538
- PHLPP2 (PH domain and leucine rich repeat protein phosphatase 2): TAS PMID:24794538
- PIK3CA (phosphatidylinositol-4,5-bisphosphate 3-kinase catalytic subunit alpha): IEP PMID:27188433; TAS PMID:17641274
- PIK3CB (phosphatidylinositol-4,5-bisphosphate 3-kinase catalytic subunit beta): TAS PMID:17641274
- PIK3CD (phosphatidylinositol-4,5-bisphosphate 3-kinase catalytic subunit delta): TAS PMID:17641274; ISO PMID:26311905; ISO PMID:29893841
- PIK3CG (phosphatidylinositol-4,5-bisphosphate 3-kinase catalytic subunit gamma): IEP PMID:29666415; ISO PMID:21665152; ISO PMID:29323718
- PIK3R1 (phosphoinositide-3-kinase regulatory subunit 1): TAS PMID:17641274
- PIK3R2 (phosphoinositide-3-kinase regulatory subunit 2): TAS PMID:17641274
- PIK3R3 (phosphoinositide-3-kinase regulatory subunit 3): TAS PMID:17641274
- PPP2CA (protein phosphatase 2 catalytic subunit alpha): TAS PMID:23454242
- PPP2CB (protein phosphatase 2 catalytic subunit beta): TAS PMID:23454242
- PPP2R1A (protein phosphatase 2 scaffold subunit Aalpha): TAS PMID:23454242
- PPP2R1B (protein phosphatase 2 scaffold subunit Abeta): TAS PMID:23454242
- PPP2R2A (protein phosphatase 2 regulatory subunit Balpha): TAS PMID:23454242
- PTEN (phosphatase and tensin homolog): IEP PMID:27188433; TAS PMID:17641274
- SP1 (Sp1 transcription factor): ISO PMID:17272396
- VEGFA (vascular endothelial growth factor A): ISO PMID:17272396

Genes annotated directly: EXP from PID (30):
BAD CASP9 CDKN1A CDKN1B CHUK FOXO1 FOXO3 FOXO4 GSK3A GSK3B HSP90AA1 KPNA1 MAP3K5 MAPKAP1 MLST8 MTOR PRKACA PRKDC RAF1 RICTOR SFN SLC2A4 SRC TBC1D4 YWHAB
YWHAE YWHAG YWHAH YWHAQ YWHAZ
